Organism: Danio rerio
Source: ZFIN single-gene phenotypes, by affected structure or process
Aspect: molecular function

Genes whose perturbation gives this phenotype (4):
- scn1laa: (amplitude) WT + MO1-scn1laa ZDB-PUB-050201-2
- scn8aa: (amplitude) WT + MO1-scn8aa ZDB-PUB-050201-2; (decreased occurrence) scn8aa<mi89/mi89> ZDB-PUB-100317-26; (decreased occurrence) scn8aa<mi130/mi130> ZDB-PUB-100317-26
- pigu (phosphatidylinositol glycan anchor biosynthesis, class U): (decreased rate) pigu<mi310/mi310> ZDB-PUB-100420-35
- rnf121 (ring finger protein 121): (decreased process quality) rnf121<tm342/tm342> ZDB-PUB-150219-4

Phenotype: voltage-gated sodium channel activity
Enables the transmembrane transfer of a sodium ion by a voltage-gated channel. A voltage-gated channel is a channel whose open state is dependent on the voltage across the membrane in which it is embedded.
Identifier: GO:0005248
Synonyms: voltage gated sodium channel activity; voltage-dependent sodium channel activity; voltage-gated sodium ion channel activity; voltage-sensitive sodium channel
Parent terms: is a sodium channel activity
